Organism: Drosophila melanogaster
Source: TFLink, small- and large-scale evidence

Targets (123):
Ada3 amon APP-BP1 Arl1 aru aru-RA Atet Atf3 Atg2 Boot Brf brm bves by CBP CG12093 CG12299 CG13390 CG13390-RA CG13921 CG13921-RC CG14352 CG14610 CG14965 CG15237
CG17294 CG17778 CG2656 CG34117 CG34117-RA CG34195 CG34290 CG3919 CG42353 CG42354 CG4496 CG4586 CG7536 CG8036 CG8132 CG8320 CG8841 CG9216 CG9399 chif CIA30 Coq3 corolla Dic1 did
dnc Dp1 dre4 eIF2Bbeta elav Elp6 EMC6 en Ent2 Fkbp14 fok fws Gapdh2 garz Gmd goe GstE13 Hem Hr96 Hrd3 Hsp27 Hsp83 IleRS imd Irbp18
l(1)G0320 MED4 Mef2 MFS10 mRpL23 Nagk ND-24 Nelf-E NFAT Nup37 ORF1 P58IPK Pal1 Pdrg1 Pex11 ph-p Pld3 prage Pss PTPMT1 puml retinin Rgl row RpL14
RpL30 RpL34b RpS27 RpS28b Rtnl1 Rtnl1-RD sds22 Setd3 Sk2 Stt3A stwl Tina-1 Top1 TRAM Trmt6 TTLL12 Ubx Uck Ugalt Unr Vha16-5 Xbp1 zf30C

Transcription factor: Klf15 (Kruppel-like factor 15)
